Organism: Gallus gallus
Source: Gene Ontology annotations
Aspect: biological process
Evidence codes: NAS non-traceable author statement

Genes annotated directly (1):
- BMP4 (bone morphogenetic protein 4): involved in, NAS PMID:9473323

Further genes annotated to more specific terms (1):
PITX2

GO term: regulation of myotome development
Any process that modulates the frequency, rate or extent of myotome development.
Identifier: GO:2000290
Parent terms: is a regulation of developmental process
Regulates: regulates myotome development
Child terms with annotated genes: positive regulation of myotome development (1)
